# blood plasma

Organism: Homo sapiens
Source: Harmonizome dataset TISSUES Experimental Tissue Protein Expression Evidence Scores
Set type: tissue
Association: protein-tissue associations by integrating evidence from experimental studies
Measurement: association by data aggregation

The fluid portion of the blood in which the particulate components are suspended. (BRENDA Tissue and Enzyme Source Ontology, BTO_0000131)

Genes (77):
GTF2H4, FLNA, SPTBN4, NCF1, ENPP1, VCL, SPTB, DDI1, GPI, SPTBN2, NHERF4, WDFY3, SMC3, SPTA1, VWF, CLTC, NBEAL1, DIAPH1, MMRN1, SPATA17, F5, ZNF559, TAF1B, WNT8B, UBE2O,
DAAM2, TPP2, UTRN, HSP90AA1, VCP, CCT3, LRRC57, YARS1, DYNC1H1, NEXN, IRF7, SLC12A1, PDIA4, EHD1, UNC13D, COPA, ALB, MYO18A, LTF, HSP90B1, TMC1, CASS4, CFAP36, WDR44, ZSCAN12,
WDR1, CCDC181, KIF16B, HK1, DAAM1, FGB, FGA, DCTN1, STIP1, CNGB1, ARHGAP45, ACLY, CREB1, NBEAL2, P4HB, UGGT1, UGGT2, ANK1, PIEZO2, GPD2, PYGL, PYGB, UBR4, SYTL4, PSPC1,
CREM, VPS13A
